Compound: PD187112
Species: Homo sapiens
Database: Probes & Drugs

Targets (11):
- CHRNA10 (cholinergic receptor nicotinic alpha 10 subunit): biochemical pActivity 7.68
- CHRNA2 (cholinergic receptor nicotinic alpha 2 subunit): biochemical pActivity 7.68
- CHRNA3 (cholinergic receptor nicotinic alpha 3 subunit): biochemical pActivity 7.68
- CHRNA4 (cholinergic receptor nicotinic alpha 4 subunit): biochemical pActivity 7.68
- CHRNA5 (cholinergic receptor nicotinic alpha 5 subunit): biochemical pActivity 7.68
- CHRNA6 (cholinergic receptor nicotinic alpha 6 subunit): biochemical pActivity 7.68
- CHRNA7 (cholinergic receptor nicotinic alpha 7 subunit): biochemical pActivity 7.68
- CHRNA9 (cholinergic receptor nicotinic alpha 9 subunit): biochemical pActivity 7.68
- CHRNB2 (cholinergic receptor nicotinic beta 2 subunit): biochemical pActivity 7.68
- CHRNB3 (cholinergic receptor nicotinic beta 3 subunit): biochemical pActivity 7.68
- CHRNB4 (cholinergic receptor nicotinic beta 4 subunit): biochemical pActivity 7.68
